Ossifying fibroma
Homo sapiens, Human Phenotype Ontology gene annotations

A benign central bone tumor composed of fibrous connective tissue within which bone is formed.

Identifier: HP:0030426
Parent terms: is a Fibroma
Child terms with annotated genes: Ossifying fibroma of the jaw (2)

Genes with this phenotype in their diseases (1):
- NF1 (neurofibromin 1): Neurofibromatosis type 1 due to NF1 mutation or intragenic deletion (ORPHA:363700, very rare)

Further genes annotated to more specific terms (2):
- RSPRY1 (ring finger and SPRY domain containing 1)
- CDC73 (cell division cycle 73)
